tongue disease
Xenopus tropicalis, Alliance of Genome Resources disease annotations

A mouth disease located in the tongue.

Identifier: DOID:10944
Synonyms: microglossia; microglossias; tongue diseases
Parent terms: is a mouth disease
Child terms with annotated genes: ankyloglossia (1); Tongue Neoplasms (45)
Evidence codes: IEA electronic annotation

Associated genes (15):
- bcl2 (B-cell CLL/lymphoma 2): marker via orthology, IEA based on Bcl2 (Rno)
- cdkn1a (cyclin-dependent kinase inhibitor 1A): marker via orthology, IEA based on CDKN1A (Hsa)
- cdkn2b (cyclin-dependent kinase inhibitor 2B): implicated via orthology, IEA based on Cdkn2b (Rno)
- fos (FBJ murine osteosarcoma viral oncogene homolog): marker via orthology, IEA based on Fos (Rno)
- hras (HRas proto-oncogene, GTPase): implicated via orthology, IEA based on HRAS (Hsa)
- igf1 (insulin like growth factor 1): marker via orthology, IEA based on IGF1 (Hsa)
- junb (jun B proto-oncogene): marker via orthology, IEA based on Junb (Rno)
- ogg1 (8-oxoguanine DNA glycosylase): marker via orthology, IEA based on OGG1 (Hsa)
- sod2 (superoxide dismutase 2): marker via orthology, IEA based on SOD2 (Hsa)
- stat3 (signal transducer and activator of transcription 3 gene 1): implicated via orthology, IEA based on STAT3 (Hsa) | marker via orthology, IEA based on STAT3 (Hsa)
- stat3.2 (signal transducer and activator of transcription 3, gene 2): marker via orthology, IEA based on STAT3 (Hsa) | implicated via orthology, IEA based on STAT3 (Hsa)
- tnf (tumor necrosis factor): marker via orthology, IEA based on TNF (Hsa)
- tp53 (tumor protein p53): implicated via orthology, IEA based on TP53 (Hsa), Tp53 (Rno) | marker via orthology, IEA based on Tp53 (Rno)
- vegfa (vascular endothelial growth factor A): marker via orthology, IEA based on VEGFA (Hsa)
- vegfb (vascular endothelial growth factor B): marker via orthology, IEA based on VEGFA (Hsa)

Further genes annotated to more specific terms (41):
sox2, lgr5, jund, wdpcp, il10, ccnd1, adipoq, fancc, fosb, fosl1, erbb4, ada.2, map2k4, bub1b, fancbl, ifng, fosl2, brinp3, erbb3, jak3, fancl, fubp1, fgfr3, fancm, slc7a5,
mmp9.2, birc2, gja1, ada, met, slc3a2, fancf, fanci, rictor, mtus1, cav2, jun, hgf, slc1a5, slc7a11, fancg
